Organism: Homo sapiens
Source: miEAA, GO Annotations indirect mature

microRNAs (26):
hsa-miR-4705 hsa-miR-511-5p hsa-miR-2115-5p hsa-miR-7162-5p hsa-miR-6748-3p hsa-miR-1283 hsa-miR-5699-3p hsa-miR-516b-3p hsa-miR-6826-5p hsa-miR-607 hsa-miR-516a-3p hsa-miR-6841-3p hsa-miR-502-5p hsa-miR-4421 hsa-miR-1305 hsa-miR-1915-5p hsa-miR-335-3p hsa-miR-7705 hsa-miR-3977 hsa-miR-7152-5p hsa-miR-3671 hsa-miR-6830-3p hsa-miR-186-3p hsa-miR-216b-5p hsa-miR-4762-5p
hsa-miR-335-5p

microRNA set: bud outgrowth involved in lung branching (GO:0060447)
